Organism: Rattus norvegicus
Source: miEAA, GO Annotations indirect mature

microRNAs (2):
rno-miR-290, rno-miR-98-5p

microRNA set: regulation of long-term synaptic depression (GO:1900452)
